# PMC2263127-pone.0001816.s001.xls-E2F3 Down Bild-Symbol

Organism: Homo sapiens
Source: Enrichr library Rummagene signatures
Set type: gene sets mined from supplementary tables of open-access papers
Resource: https://rummagene.com/

Labelled down (1678):
AHNAK, TOM1L2, SENP6, NLRP1, PC, SDHA, ARMCX3, IFNLR1, DENND1B, UEVLD, GPSM1, BHLHE40, ZBTB43, HPS5, PHACTR2, CTAGE1, GOPC, FGD6, EDRF1, URGCP, FBN2, ZMYM1, RASSF6, TENM4, CYP4F11,
CSNK1A1, EXOC1, IGF2R, TOX4, SLC25A32, BAIAP2L1, GPATCH2, RABGEF1, VDR, PDE4C, EDEM3, OGA, TTC12, ZC3H11A, ANXA1, KCTD14, SUN1, NOC3L, TNP2, RIOX2, TMEM43, ZNF451, ENO1, DDX17, TENT5B,
POGK, POLR1C, MCCC2, SPOCD1, ZMYM4, STEAP4, PPP1R13L, FLAD1, ABCA12, DPAGT1, ESF1, RPS16, TRIP11, TOMM40L, GSDME, NUFIP1, STOML3, BRD10, CHD8, AGO2, VRK2, GGNBP2, JAK1, U2SURP, JPH3,
SETD2, MCTP2, TCP11L2, ZNF235, RHBDF2, ANKHD1-EIF4EBP3, STX12, COL4A2, MUC1, DCBLD1, MAU2, TUBB2A, KANK1, GDAP2, EIF3E, GGCX, PRP4K, PLXNB2, ABHD17A, IFNE, NIPBL, ANAPC1, ACAD9, EOLA2, PNISR,
SYMPK, CC2D1B, PCNX1, MECOM, AP1G1, TRA2A, KCNJ13, GAS2L1, PANK4, NPC1, POLR1G, CREB1, TFCP2, VPS26A, SEC24A, PPP6R3, MPRIP, NKTR, PYGL, PER1, TDRP, BBS4, FBXO3, GTF2A2, ARIH1,
FLNB, IL1R2, S100A6, NFKBIA, NDUFB8, SCAF11, HERC4, ADGRF3, HNRNPR, TRIM25, MAP3K20, S100A10, DDX47, EIF3M, NUP153, LONP2, MTPAP, CPNE3, SCD, UPP1, NCDN, EMG1, ACSS2, ZNG1A, BLZF1,
PUS1, TMF1, DUSP22, CCDC186, KIRREL1, RTTN, HS3ST1, GTF3C3, RAB3GAP2, LIMS1, SLC71A2, PROM2, GPATCH2L, SUGP2, SRSF6, LNPEP, NAA15, PREPL, CTAGE6, PDLIM5, TAB3, INHBA, BTN2A2, PRMT8, AP4B1,
CELSR1, ZNG1B, OGT, AGO3, IPO4, CCDC50, ANKFY1, KIF1B, MIA2, CAP2, USP32, PRKAR1A, CCN4, TMPRSS11E, TRIP12, PLK2, SRSF1, MGST1, MED13, OCIAD1, CYB561, XRCC5, GTF2H4, MAOA, PCDHB10,
ARAP1, GGA1, ZNF665, AK2, TCL1A, USP25, ARL5A, DYNC1LI2, FHIP2B, CLDN23, CD44, COL4A5, UTP14A, PROSER2, ARAP3, IL6R, IRS1, INAVA, TINF2, TAF1D, WDR49, CELF1, SZT2, SLC6A4, CHST11,
FNDC3B, EIF3B, HFE, MYH10, HTATIP2, ETS2, DNAJC2, CCAR1, TNFAIP3, INPP5B, RC3H2, PHLDB3, NR2C2, PIEZO1, EIF4G1, PHF11, ETS1, CASP14, WDR73, THBS3, CMIP, RDH8, GPAM, PTPN13, NUP58,
ZBTB35, ANGEL1, TNFAIP2, ERCC1, DDX18, MYH11, KCNN1, CA12, ABI2, ZRANB2, SPAG11B, CDH1, MOGS, DMAC1, KDM4F, DOCK1, TRAF3IP3, CCDC80, GFM1, BRWD3, SLC67A1, PHF20, TCIRG1, BTN2A1, SLC25A37,
TBCD, PDLIM2, AFF4, THBD, APLP2, ITGB8, TGDS, CTAGE4, ZC2HC1A, GPALPP1, USPL1, RRP12, FNBP4, ARHGEF10, PANK3, ANGEL2, TPM1, CBLC, VEGFA, ANAPC5, CSRNP1, SLC44A5, SNRPN, LINS1, ATL2,
NOTCH2, MICALL2, MKNK1, MRPS18B, FST, TPP2, DNAJC11, BYSL, INPP5E, CDK12, PPM1K, INTS11, TNFRSF10D, PIGL, AKAP8L, PROM1, PLXDC2, KIZ, ABCC10, PEX5, UGCG, SFTPC, LMTK3, WDR75, MSI2,
PTPN4, MDN1, IL13RA2, HSPA1B, CYP1A2, POLK, RIGI, FN1, KMT2C, AXIN1, MRPS6, CAND1, RGR, SRGAP2, LIPG, AASS, ALS2CL, DCUN1D4, SP1, ZNF878, NOMO2, SDCBP2, KHDRBS1, KRT19, CSAD,
ITPRIP, GPBP1L1, RFX5, HEMK1, WNK1, DUOX1, RBM4B, TEP1, ZNF462, SRSF11, HDAC7, KANK3, HBEGF, TRIM66, ERMP1, ANKRD12, TMEM80, WDR19, BIN3, TMEM126B, AMT, KHNYN, RUVBL2, TNFRSF10B, ZNF670,
VPS33B, RCC1, ABCC3, KMT2A, METTL15P1, SBNO2, ATP5F1C, BCLAF1, PEX1, ACSL3, SLC2A6, PLEC, FAM13B, LUC7L3, PYHIN1, STMN3, MMS19, KCNN4, NOL11, GGA3, RNGTT, FUBP1, BIRC3, PRPF6, NKRF,
LAMA3, CD109, KYAT1, IRF5, EXOG, EMP3, XIAP, KAT5, FANCI, PCF11, NAA35, PMEPA1, PGM2, TM9SF4, FGFR1OP2, SYT14, MTO1, COL4A6, ZBTB44, LRRC37A2, HNRNPC, POLG, MGP, CELSR2, SPINT1,
NAMPT, YME1L1, IL4R, COQ3, CORO1A, CRIM1, STRAP, CSTF3, DOCK9, ZNF236, SYNE2, JMJD7-PLA2G4B, NPEPPS, ANKHD1, ANK3, BMP1, PTEN, RTN4, LAMC2, FHOD3, DKK1, PPRC1, NEMF, TNFRSF25, MCL1,
KRTAP1-5, FYRD1, SRGAP1, L3MBTL2, USO1, PDE4D, FAT2, MOCOS, CNNM3, TAF1C, AIF1, CXCL1, SELENOI, MYBBP1A, PHLDA1, MKRN2, ELF1, PDE4DIP, ATOSB, TRNT1, SPTBN5, SEC16A, PDCD11, IL1B, THRAP3,
URI1, TTI2, NCOA3, SRSF7, OR1D4, EDC4, CKAP4, ARHGEF3, USP35, CLIC5, TAFA2, TNF, PTPN12, DENND2C, QRSL1, GPATCH4, RHBDL2, TDRKH, ORC4, OPLAH, ZXDC, PSMD7, SUPT20H, XBP1, DDX11L8,
HM13, LUZP1, PTGS1, FBXL12, USP34, MLLT11, WWTR1, EGFR, NT5C1B, ACLY, CLSTN1, PARD3, DDX21, LARP4, ZNF3, SERPINB1, WDFY2, TENM2, NRDC, MYO10, UBR4, FRYL, DHX36, CUTC, SARM1,
TMEM63A, PIGG, KRT6A, FDPS, PPIG, DDX11, PDZD2, RBM19, RBBP6, BAIAP2, ZRSR2, SIN3B, MACF1, TNPO2, NLE1, CHD9, TOGARAM1, CNOT7, SNX5, KLF5, KRTAP1-3, ARHGAP21, RPS24, XDH, HIP1R,
LPAR5, ALG13, LDLR, LARP7, GCN1, HERC1, ODC1, SLC5A6, PRPF38B, TOP1, KDM5B, EFR3B, KCNK4, CLTC, WDR91, NUAK2, DCUN1D5, EIF1, OMA1, SERPINE1, NID2, CAPZA2, DELE1, LRRC32, NOM1,
PIK3R4, MBNL1, ANO9, PRKCSH, HYI, IER5, PSME4, REV1, MOV10, COL8A2, CUL5, LRRC43, ZSCAN4, IKBKB, SNRNP70, PRICKLE1, NRP1, ZC3H6, NFKB2, ARFGEF2, TUBGCP6, WDR46, EOLA1, ZMYM5, THBS1,
NSUN5, PARG, MTR, PFKFB2, UBAP1, CTAGE9, ATP5IF1, USP7, DAB2, FAR1, TRPM7, BDP1, FKBP1A, SPRR1B, LTA4H, SQLE, MDH1, TMEM40, METTL1, COL12A1, ZNF518A, HIPK2, RASAL2, USP24, USP31,
CCT2, AFF3, WTAP, RSF1, SND1, TBC1D25, XRCC3, ZRSR2P1, VCPKMT, TM4SF1, KPNB1, NAIP, CYTH2, RACK1, LTBP1, ARF1, WASHC2A, PRMT5, ELL2, SART3, THOC2, FOXN2, ZKSCAN1, RARS1, ZNF124,
DNAJC16, EIF5, AKT2, GSPT1, CXCL3, DOCK5, FKBP11, ETV6, MYO1C, PKP4, PLCB2, CCND1, LAMB3, GALNT2, MFNG, TPP1, FJX1, VASN, ADGRF1, SPTB, PITPNB, GATAD1, EIF4E2, NAA16, PABPN1,
BCL10, CAST, RWDD3, PPP2R2A, TRIP6, PFKFB4, EWSR1, U2AF1, UACA, TYK2, CAPN15, DUS1L, STAT6, NACA, ZC3H7B, ZNF202, ZNF644, TRIOBP, PSMA3, SON, SLC39A13, PXDN, CASP8AP2, USF3, EDN1,
HELZ2, HLA-DRB4, TRIM14, UBAP2, CALU, WDR89, POLR3B, PDSS1, FASN, PARVA, EPRS1, RBFOX2, SMAD1, FUBP3, LYPD3, ARHGAP8, KRTCAP2, SDR39U1, HSP90AB3P, PPP2R3C, MYO6, ZNF655, TNFRSF10C, SUSD2, ERAP1,
BCORL1, FASTKD4, MFN1, NR1D1, SLC26A7, ANKS1A, ITGBL1, MED31, NOC2L, ADAT2, ASH1L, AKAP1, CALD1, MYO19, AHNAK2, UCHL5, MIGA2, NSUN4, CFLAR, NSFL1C, SMOC1, URB1, FASTKD2, VEZF1, LPP,
SDCCAG8, CARS1, SCNN1A, LRRC37A, SFXN4, FCF1, SFXN1, RIC8A, NEK6, BIRC6, KDELR2, DUSP16, GNE, CD274, USP11, ABL2, KLF8, PARP4, MED23, RBM27, CRHR2, NUMB, DOCK6, SORL1, PTPRE,
RTN3, RBAK, NUDCD2, SHANK2, NMT1, EHF, PHF10, PLEKHA7, PHLDB2, DYNC1I2, TBC1D22A, NTMT1, EREG, OFD1, KLF6, VPS13D, MMAA, CBS, SREBF1, GADD45A, BCL9L, GCLC, TRIM38, KDM4D, SUN2,
RAPH1, NSUN2, RAB11FIP1, DROSHA, INTS6L, TGM2, ERBB3, ICAM1, CDK5RAP3, MELTF, PSMB1, ATP8A1, AASDH, CREB5, GSN, ANKRD17, WDR36, CDC42BPA, OSBP2, USP54, NCKAP5L, CTTNBP2NL, SEC31A, CIAO1, NADSYN1,
RGS12, NLRP2, ITGA2, AASDHPPT, WDR33, RARRES1, KIDINS220, FAM3C, FMNL2, ZNF281, MBD1, NOC4L, DST, TAP2, ODF2L, EIF4A2, SHOC1, PROCR, ARHGAP18, CPD, PMPCA, PLEKHG5, TTC9C, ZFYVE27, SYNCRIP,
ADGRE2, MASP2, SOX9, ANKRD13A, MSRA, TLR2, COL6A1, PHF20L1, WDR59, ATP5MJ, CCNT2, UAP1, N4BP2L2, IKZF1, TMCC1, ZNF880, DDX24, LATS2, KLF7, PPT2, PIK3C2A, TRAPPC8, ST3GAL5, MAEA, SPON1,
GAK, IQGAP1, WASHC4, RARA, ASL, MANBA, MAST4, HECTD1, UGGT2, ANKRD13D, MORF4L2, LAMA1, PMAIP1, ELP2, DAB2IP, METTL15, POLR3A, PAQR6, SFSWAP, FSTL3, PDCD6IP, SERPINA3, DCAF4L2, NPHP3, MAX,
KMT5B, CTAGE15, CSF1R, RFFL, JAG1, MKNK2, ZC3H12A, KRR1, IGSF8, GTF3C1, RPRD1A, CARD10, HSPA8, LTBP2, SYNJ2, CSRNP2, PIN4, FXYD5, GTF2H2, ABAT, LPIN1, NPAS2, RUFY2, RAF1, LGALS3BP,
BCO2, AP5M1, ZBTB11, FBXL18, SLC4A7, DLG5, CCDC32, SUPT16H, DKK3, ZNF142, MYORG, ACOT9, PCK2, ECPAS, PLEKHA5, GABRE, AMFR, FRA10AC1, PDP1, ZNF148, SNRPA1, G0S2, MAP3K14, KLHL8, PCCA,
IVD, ING4, CEP170, GTF3C4, HNRNPL, MBNL2, GART, MACROH2A1, NOTCH1, SLC28A2, RBM26, MLLT10, PRPS2, MST1R, ELP1, USP10, EMC1, STXBP3, PIAS1, SLC25A13, PKM, RRBP1, BCAR3, METTL3, ENC1,
PLSCR1, ARFIP2, HMGA2, PUM3, FRMD4B, HEATR1, CDK10, EIF2B4, TJAP1, CTAGE8, CUL7, DGKA, FYN, FARSB, RBM25, TFB1M, KRT6B, UBE2H, SLC25A16, CPNE1, FANCD2, HSP90AB1, KATNBL1, RASA1, NCLN,
EHBP1, SNRNP48, STK4, SPIDR, SLC23A2, ARHGEF28, LARS2, PLAT, PRKAG2, CHTOP, NBR1, YOD1, CLCN4, NOAZFP, SECISBP2, PDE4B, ABCA1, ADAM8, GRIK3, TIMM8A, RABGAP1, EMP1, OTUD6B, SYTL2, EPG5,
DYNC1H1, DLG1, HNRNPM, POLR3E, FOXP1, ATR, GRIA3, VPS35, TXNL1, SPAG11A, KRT86, RABGGTB, OSER1, SMURF2, MICAL2, PLEKHG2, LGALS3, ITGB4, AGPAT4, NLRP7, RPUSD3, SAMD4A, STX16, LYST, UGP2,
ARTN, CHD4, METAP2, NECTIN2, NBEAL1, OR1D2, GON4L, OR1D5, PCDHB9, FBXO28, ERRFI1, BPTF, CMTM1, PPIF, ALDH1L2, TIA1, P2RY13, USP6, APPBP2, DDX31, COL3A1, SNAPC4, FRMD4A, SGSM1, RMND1,
PIK3R3, TTC14, TRIM11, RBMS2, USP21, GUCY1A1, CASP1, REV3L, SEMA4B, KRT75, NRG1, LACTB, SF1, COL5A3, COL18A1, SMG1, RNF169, CBX3, PCGF3, TRIM56, BIRC8, ZNG1C, KRT18, RAB11FIP2, VMP1,
RABEPK, DMTF1, SCAF4, LRCH3, PPIA, PLCB4, LIF, DCAF4L1, CCDC174, TFAP2A, HNRNPA1L3, SEC31B, PPP2R5C, ACIN1, SPRY4, DNAJC7, SECTM1, SH3TC1, LUC7L, ZNHIT6, SH3BP2, TXNDC8, PNPT1, PER3, ATXN7L1,
KRTAP1-4, PPA2, IPO8, RMP64, EIF4A1, RAB4B, ASNS, SNRNP200, SETBP1, RRP36, NEK8, NOD1, ZNF160, NEK1, BBX, DIS3, HNRNPA1, SOS2, ATP6V0A2, RAMP3, SLC26A2, PRRC2C, POP1, QTRT2, ADIPOQ,
GRIK5, CNPY2, RAB3GAP1, SREK1, UTP6, PPARD, CGN, AMPD2, ZDHHC17, TMPRSS6, SESN2, ANKRD11, LARP4B, TSC22D2, DCAF8, MRC2, TEX13B, POLR1B, DUSP6, KLK7, FKBP15, ZNF347, PHKA2, ERCC3, REXO2,
ODF2, SSBP1, RAPGEF6, OBSCN, COA7, RUFY3, GOSR2, HLA-DRB1, NFXL1, APOH, UBE2O, PPP1R10, FKBP1C, MYCBP2, TP63, DPH7, CABP5, CEP68, PRKRA, LSS, ZCCHC2, HLA-DRB3, MPP1, ST3GAL3, TRIM13,
DAPP1, DDX50, WDR20, FBXW7, KRT76, LAMB1, SLC2A1, PPOX, NAT9, SSH1, ZNF551, NIFK, YY1AP1, PLA2R1, DHX15, NOMO3, WSB1, MTHFD1, FGFBP1, SKIC8, HNRNPCL1, MTF2, CTTN, IL1A, PIP5K1A,
COQ9, TNKS2, FANCL, NT5C1B-RDH14, POLR2H, ITGA3, PLEKHG3, STX1A, SLC39A14, DDX12P, ZNF136, HGS, KIAA1217, FBRS, SEPSECS, UBR5, GJB3, MNDA, MAK16, KRTAP1-1, CORO1C, PLOD3, RPS6, CA5B, SMYD2,
GTF2H2C, PPAT, SYNJ2BP, CYP4F2, TTC23, PLXNB1, CNOT4, AKAP13, RO60, ADGRE5, INSL3, APTX, GGCT, LRPPRC, UCKL1, ARMCX2, USP4, MYOF, C8B, ATP7B, EFTUD2, CD53, RIMS3, YTHDC2, NPRL3,
POLRMT, RUNX1, NR3C1, PRKAA1, ABI1, TXLNG, RTKN, DTWD1, RPL17, TPM4, CTNNB1, PKN2, CHAT, BAZ2B, COX6A1, UTP25, NUDCD3, EPHA1, RASSF4, IQCB1, MSMO1, SPG7, SNURF, NELFCD, NCSTN,
UVSSA, CCDC90B, SH3TC2, KDM4E, SETX, ANKRD28, RINT1, TBC1D8, LRRC8E, KDM1A, MKLN1, ITGB6, SEC23IP, KLK6, NF1, MALT1, SLC2A5, ATF7IP, CMTM7, CRAMP1, IRGQ, TNFRSF11B, TPCN1, CRBN, CES2,
WDR77, PFAS, CACTIN, SFRP1, OSBPL3, HMGCR, NFKBIZ, CYP1B1, FBXO11, ACACA, USP16, AMMECR1, GRID1, OSBPL8, NFRKB, IFIH1, GTPBP8, UBE2W, PNKP, DHX34, HNRNPCL4, BCL11A, RPL37AP8, BDKRB2, SDAD1,
THUMPD2, RLIM, ESYT1, HNRNPA1L2, ANPEP, LRRC37A3, QDPR, USP15, RAP1A, DCP2, B3GNT3, RELL2, ZNF654, ZNF598, DDX27, XPO7, MALL, SEC61B, PPM1F, PI4KA, MDM4, SGSH, MRPL35, SLC7A1, THBS2,
ZNF638, RNF123, RIOK3, HMGCS1, SLC30A9, NOLC1, RBM5, RTCA, TIMM22, GTF2H2C_2, CDK3, LRBA, PUM1, BLTP1, UBE2B, RUFY1, XPNPEP1, RDH11, LRRC37B, CORO1B, SPATS2L, MYD88, ASAP2, SOS1, DHCR7,
NLK, SLC20A1, DNM1L, SYTL1, CPEB4, DOP1A, PWP1, GHRHR, ETNK1, IL1RAP, S100A3, SLC12A7, KDM4A, UFM1, ARHGEF7, ACBD3, IPO11, VCAN, AVL9, GNG12, HSPG2, NBEAL2, RAB43, F3, RALGAPA1,
TRIP10, GLG1, WDR1, CAPN2, NET1, SF3B1, FAM219B, ANAPC7, RSRP1, FAM120A, RAPGEFL1, COG3, PISD, NSD1, EZH1, NOP16, CSPP1, KLHL28, FLRT3, GPRC5A, RAB18, XPO1, THSD1, PRPF39, SMTN,
ERICH1, SMARCA4, RBM4, SLC6A14, KDM4B, WDR55, MTHFR, GABPB2, BTN2A3P, UGGT1, NIBAN2, ZNF512, FUS, CDC42SE1, FERMT1, EP400, FCHSD1, PNN, MPZL2, AP3D1, RAP1GDS1, UQCRC2, PCLO, PICALM, PTGFRN,
OSBPL10, WDR3, LTBP3, LRIG2, PATJ, DCAF4, MAP3K7, DNHD1, MMP3, NOMO1, HACD2, YTHDC1, TAF15, SLITRK6, ACP3, LTV1, DYNC2H1, ALCAM, VEZT, PTER, ATP2B4, MEMO1, HLA-DRB5, MTMR1, BRAF,
IL6, UTP14C, DHX29, CAPN3, RPS14, TCERG1, MYSM1, ZNF106, MTAP, ARHGEF2, CALM2, NUP42, FRAS1, SAV1, PLAUR, MED13L, RNF213, COL5A1, PRKAG3, TNC, USP53, TOB2, CXCL2, OTUD7B, EPPK1,
SLC13A5, SFXN3, ZNG1F, GEMIN5, SLC16A5, RPL23, NUP85, C6, DHX30, FLYWCH1, NSUN5P2, ZNF397, CCNL1, EPHB3, TNFRSF10A, ZC3H11B, GSTO1, ARNT, MOBP, CRISPLD2, FBXO22, ZNF641, CACNG4, ZNF24, IKBKG,
PGK1, GLS, TFEB, EPS8L1, AGRN, HSPA1A, HNRNPCL2, LYAR, HPS4, PKP1, PLA2G4B, ARHGEF18, SP110, POLD2, VPS13C, PTGS2, FDFT1, PPTC7, SERPINB5, MPHOSPH8, COL7A1, CRYBG2, LTN1, ATP10D, STON2,
PRKD2, SCFD1, ITCH, SF3B6, MEAK7, CRX, RAD23B, PYGO2, TTC17, TCF7L2, B4GALT1, ENTR1, PRSS33, STEAP3, SLC22A14, NFKBID, SLC25A28, RASA2, RPL5, ELMO3, SEC22C, DEAF1, CAD, SBF1, PLIN3,
MMP9, KRT6C, KLC1, INO80C, RPS21, PALLD, PAPOLA, ZMYM2, NECAP2, SEMA4F, DNAAF9, SLC22A15, LRRFIP1, EPHA4, UBE2D3, SYVN1, TOM1L1, TSEN2, ALOX15B, SBF2, VPS13B, TYMS, COL4A1, KRT16, CYP4F12,
DUSP4, MRPS30, ZNF146, KIF13A, DHX33, RNF207, PPFIBP1, ESRRA, GPD1L, BMAL1, DHRS1, DDX5, PLAU, BAZ2A, WASHC2C, NFAT5, EPHA2, PCSK6, CHD1, TUBE1, PTBP2, COL27A1, SLF2, MYO18A, SAP30L,
EHD3, GOLGA2, MYO1B, RPL37A, TENT2, MAPKAP1, AJUBA, ATRX, EIF5B, ZNG1E, MTMR9, FXR1, VARS1, SCRIB, ZMYND8, ATP6V0A1, SHC1, ADAMTS6, LRATD2, N4BP1, COL1A1, MATR3, CLASP2, ITGA5, RBM39,
PTPRF, NEURL1, YEATS2

Study: PMC2263127
